Organism: Homo sapiens
Source: ChEA3 tissue library, retina
Content: genes co-expressed with the factor in samples of this tissue

Co-expressed genes (300):
AC092798.2, RP11-885B4.2, RP11-278C7.1, TAS2R5, CCDC73, EIF4EP3, RP11-142C4.4, MRPS31P4, RP11-553K23.2, ST13P20, SHLD3, EQTN, AGAP5, CTD-2517O10.5, RP11-175P13.3, CTC-563A5.4, AC092641.2, TAS2R6P, MBL2, AC004985.12, NPM1P41, EIF3EP1, RP11-195B21.3, MED30, PCDHB19P,
RP11-373N22.4, CCT6A2P, SLC2A3P2, RP11-320L11.2, RP1-209B5.2, PHB1P7, ABCA11P, RP11-111F5.2, RP11-399F4.1, SFR1, TAS2R10, RP11-203L2.3, KLRA1P, KCTD10P1, RPS4XP16, ELOCP19, CR848007.2, RP11-360O19.5, RP11-616L12.4, RP11-20P5.2, RP5-837I24.5, RP11-119F7.3, BTF3P12, RP11-611L7.2, RP5-837I24.1,
RP11-574K11.31, RP11-70K10.2, RP11-183E9.2, HMGB1P41, HMGN2P30, IFNK, OR9K1P, GLYATL1P2, BTNL2, CCNB2P1, RP11-46A10.6, AC006994.1, SEC14L1P1, ZNF70P1, BOLA2P3, SNX18P8, PGAM1P9, CTC-493P15.2, RP11-204M4.1, AC130709.1, GS1-165B14.2, AL022345.11, RP3-382I10.7, DDX10P1, PROKR1,
PP2D1, AC105052.1, PCDHB10, RPSAP41, RP4-730K3.3, RP11-144C15.2, RP11-460E7.9, RP11-598O12.1, RPS3AP42, RP4-777O23.3, PHB1P6, RP4-682C21.2, AC067940.1, SAMM50P1, RP11-342L8.2, LRRTM3, SNX18P4, NR1H5P, MTRF1, AC000374.1, OR7E7P, RP11-562I5.1, PCDHB9, FAM149B1, CTD-2146O16.1,
PCDHB12, RP11-648L3.1, PCDHB18P, HSPA8P19, ADAM1B, RPL7L1P8, RP11-112L18.1, RPL17P19, RP1-97D16.1, RP11-777F6.3, PABPC1P7, NODAL, CEP57, DUS4L, BTG1P1, RMDN2, PCDHB3, VENTXP7, MRPS21P3, RP11-311B14.1, RP11-621K7.1, RP11-57B24.2, OR9K2, RP5-966M1.7, TTC23L,
LYG1, ZKSCAN8P1, FAM229A, RFPL4AP5, SCAND3P1, RP11-98H4.4, RP11-131K17.1, DNAJC24, OR9R1P, SLC23A1, ACMSD, FDXACB1, ILF2P1, OTUD4P1, SPINK7, RPL12P30, AC069063.2, PPWD1, RPL5P30, RP11-366M4.11, MASP2, RP11-408A13.2, PHOSPHO2, RP11-380G5.3, NPM1P33,
ANKRD26P4, RP11-3B12.4, GXYLT1P3, FRAT1, OGFOD1P1, RP11-159H10.4, GAPDHP42, TAS2R14, RPL21P32, SNRPGP18, RP11-524C21.1, RP11-744O11.2, ANKRD20A2P, ZFP69, RP11-46A10.8, FTH1P6, RP13-93L13.1, TMA16, HNRNPA1P2, MISFA, NKX6-1, SEPTIN7P6, AC073109.2, CR769776.3, DDX12P,
NDUFB4P2, PTP4A1P6, PHB1P9, RP11-116O11.2, IQCC, SLC10A7, RFXAP, EED, AC087350.1, RP11-341A11.3, EBLN2, RP11-142C4.5, AC009274.6, NRARP, RP11-22B23.1, RP11-768G7.1, NSUN3, TAS2R3, GNRH1, ATP1B1P1, MSH4, RP11-290L1.4, RP11-852E15.1, RP11-232D9.4, RP11-488L18.6,
PVRIG, RP1-28C20.1, SEPSECS, SNX18P9, CRIPT, AC010900.2, RP11-712B9.6, P2RY12, CD207, MED28P8, RP11-95P9.1, GLYCTK, RP4-635E18.9, SNRPEP8, SLC35E2A, CALM2P2, LRRC70, CTB-118P15.3, RP11-553D4.2, BRCC3P1, ZNF214, RP11-144O23.8, RP11-420K10.1, PMS2P1, RP11-345P4.6,
PUS10, AC006042.8, C5, CATSPERH, AP000925.2, RP11-432B6.1, ETF1P1, FAM228A, MRPS31, CTB-179I1.1, RAD17P2, TMPO, ANKRD20A1, IFT56, RP11-677M14.6, NDUFB4P6, PHB1P13, ERCC8, RP11-1008M1.1, RP11-401N16.2, TRMT61B, MAGOHB, TRMT10A, OR2X1P, MMP16,
NONOP2, NPY1R, SDHAP2, AC069063.1, MTND1P19, NUP54, PIGFP2, RP11-139K1.2, IL7, RP11-458I7.1, FABP7P1, GS1-304P7.2, CTC-303L1.1, CEP83, TSPYL6, DDX11L1, RP11-188C12.2, PRH1, RP11-174F8.1, C8orf44, PCDHGB9P, RBMS1P1, TAS2R20, RP11-677N16.1, RP11-295P9.13,
RP11-420J11.1, RP1-283E3.4, SKIL, CFL1P7, ANKRD49, ZNF732, TAF13P2, ZHX1-C8orf76, CNTNAP3P1, IFIT1B, RP11-576C12.1, ZC3H12C, RP11-216N14.5, RP4-633I8.3, CRYZP1, CYP2R1, RP11-73E6.2, HNRNPLL, CBX5P1, IMMP1L, ZNF311, KLRB1, PHB1P4, RP3-465N24.5, RP3-415N12.1

Transcription factor: ZNF705E (zinc finger protein 705E, pseudogene)
